Gene list: PMC3216306__F1
Species: Homo sapiens
Database: Harmonizome dataset PFOCR Pathway Figure Associations 2023
Description: Downregulation of macrophages signalling by Leishmania infection (Pathway Figure Optical Character Recognition, )
Study: PMC3216306
Link: https://pfocr.wikipathways.org/figures/PMC3216306__F1.html
Set type: pathway

Genes (10):
CD14 TIRAP TLR4 JAK2 TBK1 TRAF6 IRAK4 IRAK2 IRF3 MYD88
